human spermatogenic defect
Homo sapiens, Harmonizome dataset GAD Gene-Disease Associations

disease cluster belonging to disease group reproduction (Genetic Association Database)

Set type: disease
Association: gene-disease associations curated from genetic association studies
Measurement: genetic association by data aggregation from genome-wide association and other genetic association studies

Genes (9):
- COMT (catechol-O-methyltransferase)
- CYP17A1 (cytochrome P450 family 17 subfamily A member 1)
- CYP19A1 (cytochrome P450 family 19 subfamily A member 1)
- CYP1A1 (cytochrome P450 family 1 subfamily A member 1)
- CYP1B1 (cytochrome P450 family 1 subfamily B member 1)
- ESR1 (estrogen receptor 1)
- ESR2 (estrogen receptor 2)
- HSD17B2 (hydroxysteroid 17-beta dehydrogenase 2)
- SHBG (sex hormone binding globulin)
